Organism: Homo sapiens
Source: miEAA, miRPathDB GO Biological process mature

microRNAs (1):
hsa-miR-4495

microRNA set: cGMP-mediated signaling
